Organism: Xenopus laevis
Source: Gene Ontology annotations
Aspect: molecular function
Evidence codes: ISS sequence or structural similarity

Genes annotated directly (1):
- smarcal1.L: enables, ISS

GO term: ATP-dependent DNA/DNA annealing activity
An ATP-dependent activity that facilitates the formation of a complementary double-stranded DNA molecule.
Identifier: GO:0036310
Synonyms: nucleoside-triphosphatase activity involved in DNA annealing
Parent terms: is a ATP-dependent activity, acting on DNA; is a DNA/DNA annealing activity
